striatonigral degeneration, childhood-onset
Homo sapiens, GenCC gene-disease validity submissions

Identifier: MONDO:0014889

Genes (1):
- VAC14 (VAC14 component of PIKFYVE complex): moderate (autosomal recessive, Ambry Genetics); strong (autosomal recessive, Labcorp Genetics (formerly Invitae)) PMID:17956977 PMID:27292112; strong (autosomal recessive, PanelApp Australia) PMID:27292112 PMID:31387860; supportive (autosomal recessive, Orphanet) PMID:27292112
